ZNF528 (zinc finger protein 528)
Homo sapiens, ChEA3 tissue library, heart

Content: genes co-expressed with the factor in samples of this tissue

Co-expressed genes (300):
ZNF582, ZNF30, RP11-57K17.1, RP11-603J24.7, BTC, GPR26, CYP2F1, OR2J2, CTD-2290P7.1, HAVCR1, CLEC7A, PUS7, INTS4, CH17-64J14.4, RAD51D, ORC6, ZNF646, EIF2AK4, RHOT1, ARNT2, ASB6, AP5S1, SLC15A2, PGBD4, LCP1,
CELP, ATP9B, GABRB3, DNAH2, RPS6KB1, CLDN4, AACS, CEP68, KLHL42, MPST, SRRT, FADS3, CARM1, PSMA2, SEL1L, LETM1, AC024560.3, ZNF766, TRMT44, FYCO1, SPTB, LRRK1, COL12A1, FCGR2A, BICC1,
AC007253.1, OR52A5, AC087392.1, RP11-93B21.1, AC002127.2, OR10K1, OR4E1, RP11-864G5.7, RP1-21P18.1, OR10J9P, DUTP3, SDAD1P3, AC091069.1, DEFB108A, MRPS5P3, SDR42E1P4, AC136896.2, IGLVIV-59, OR51A5P, OR52J2P, RP11-439K3.4, ARL2BPP4, RPL17P35, SNRPGP11, RP11-146P2.1,
MTCO2P31, OR6K6, RP11-1396O13.22, CTD-2324A24.2, RP11-213L8.1, CTD-2533G20.1, DEFB107B, USP17L19, RP11-405F3.2, OR51A6P, OR1S2, CTD-2151A2.3, RFC5P1, RP11-428G5.4, RP11-61G24.1, RP3-393B19.1, OR8X1P, RP11-643A5.1, RP11-170L9.1, RP11-109E12.4, TRBV1, TMEM97P2, RP11-362B23.1, RP1-142F18.2, HSPE1P23,
MTND3P7, MTHFD2P3, OR51D1, RP11-419C19.3, RP11-16P20.2, MTND4P3, OR4G3P, RP5-996D20.3, AC010492.5, HNRNPDLP1, MRPS17P5, TRBV7-7, RP11-48L13.1, NEK4P1, OR11H5P, RP11-185J20.2, AL662852.1, AL929561.1, BX248413.1, CR388407.1, CR547123.1, CR933783.1, MTCYBP15, SFTPA3P, RP11-361A23.1,
RP11-472F19.1, WBP1LP12, RP11-510N19.3, AC016907.2, RP11-267C16.2, RP11-312A15.1, OR6C74, MTCO3P10, OR4A21P, RP4-630C24.1, AC093698.4, RP1-139G21.4, CH17-13I23.1, OR4E2, RP11-380D15.2, RP11-275O18.1, OR5H4P, OR4K12P, RP11-690C23.5, TUBB4BP1, AL133475.1, TXNL1P1, CTD-2057D4.2, HNRNPDP2, IGHJ3P,
RP5-1051D14.2, RP11-812E19.12, VN1R13P, XKRY, OR51A2, OR51F4P, RP11-485O14.1, RP11-419C5.3, AC106901.1, RP11-810F22.1, USP17L10, OR52E6, MTCO3P31, OR2A41P, USP9YP1, PIGPP2, RP11-292K15.1, RP3-431C21.1, RP11-419C19.1, MTND3P17, RNF138P2, TRGJ1, TRGJ2, SCGB1D5P, FTH1P9,
NF1P12, OR6N2, RP11-313I2.10, OR4H12P, TRAJ9, RPL29P29, OR52Z1, OR51A7, RP11-189G24.2, RP11-157F24.1, AC092578.1, AC226150.3, RP11-322A17.3, RP11-208C17.4, MTCYBP10, CTD-2210A23.1, RP11-440L16.1, OR10H2, VN1R69P, RP11-797H7.6, TOMM22P3, AC069157.1, FAM218BP, IGHVII-78-1, RP11-15D14.1,
RP11-321E2.6, RP11-419N10.6, RP11-485B17.3, RPS19P6, IFNA7, RP11-757O6.7, AC007115.3, AC062016.1, ATP6V0E1P4, CTD-2014N11.3, CTD-2206N4.1, DEFB107A, IGLJ7, OR2AS1P, OR51F5P, OR52E1, RAB28P4, RP11-200A13.3, RP11-309H21.4, RP11-341A22.1, RP11-463M14.1, RP11-554L12.3, RP11-654F3.1, TRAV7, WARS2P1,
AF228730.8, POM121L12, RP11-983G14.5, IFNA17, OR6Q1, RP11-468N14.5, AC083760.1, KRTAP5-3, MRPS31P1, MTND5P3, OR4C2P, RP11-101E19.7, RP11-448N3.1, RP11-636N17.1, AC152010.1, AP1S2P1, OR51S1, UQCRHP4, MTCYBP27, RP11-360K13.2, AC006989.2, SSR1P1, KNOP1P3, OR4X1, OR5M14P,
RP11-130N24.2, RP11-762N20.1, HMGB3P16, BECN2, RP11-98L5.5, RP11-647P12.2, TRBV23OR9-2, AC018696.4, CH17-118O6.4, CH17-333M13.2, CTD-2509G16.1, CTD-2535P7.1, H2BC2P, MTND6P10, OR4A48P, RP1-20N18.4, RP1-69E11.3, RP11-366M4.18, RP11-368M16.8, RPL23AP76, SNRPEP8, VN1R70P, RPL30P1, RP11-432M8.14, RP4-552O12.1,
AC009947.5, AC092601.1, AC006390.4, TRAV31, RP11-569H17.1, TRAJ51, RP11-361A21.3, CXorf66, DUX4L10, DUX4L11, DUX4L14, DUX4L15, MTATP6P23, CTA-369K23.1, CRIPTOP1, AC005176.1, IGHV1-14, OR4K6P, RP11-1057N3.2, RP11-435O11.5, USP9YP35, RP11-1152B5.1, CDY19P, DAZ3, GS1-383H3.6
